negative regulation of microglial cell mediated cytotoxicity
Canis lupus familiaris, Gene Ontology annotations

Any process that stops, prevents or reduces the frequency, rate or extent of microglial cell mediated cytotoxicity.

Identifier: GO:1904150
Synonyms: down regulation of microglial cell mediated cytotoxicity; down-regulation of microglial cell mediated cytotoxicity; downregulation of microglial cell mediated cytotoxicity
Parent terms: is a negative regulation of leukocyte mediated cytotoxicity; is a negative regulation of myeloid leukocyte mediated immunity; is a regulation of microglial cell mediated cytotoxicity
Regulates: negatively regulates microglial cell mediated cytotoxicity
Aspect: biological process
Evidence codes: IEA electronic annotation

Genes annotated directly (1):
- CX3CR1 (C-X3-C motif chemokine receptor 1): involved in, IEA
